Organism: Xenopus tropicalis
Source: Gene Ontology annotations
Aspect: biological process
Evidence codes: IBA biological aspect of ancestor

Genes annotated directly (1):
- tmem165 (transmembrane protein 165): involved in, IBA

GO term: Golgi calcium ion transport
The directed movement of calcium ions (Ca2+) into, out of or within the Golgi apparatus.
Identifier: GO:0032472
Synonyms: Golgi calcium transport
Parent terms: is a calcium ion transport
